# TRERF1 (transcriptional regulating factor 1)

Organism: Homo sapiens
Source: RegNetwork

Targets (10):
CCR7, CD40, CD80, CD86, CREBBP, EP300, LILRB1, LILRB2, LILRB4, NR5A1
